GO term: monoacylglycerol catabolic process
Species: Gallus gallus
Database: Gene Ontology annotations
Description: The chemical reactions and pathways resulting in the breakdown of monoacylglycerol, any ester of glycerol in which any one of its hydroxyl groups has been acylated with a fatty acid, the other being non-esterified.
Identifier: GO:0052651
Synonyms: monoacylglycerol breakdown; monoacylglycerol catabolism; monoacylglycerol degradation
Parent terms: is a monoacylglycerol metabolic process; is a acylglycerol catabolic process
Aspect: biological process
Evidence codes: IBA biological aspect of ancestor; IEA electronic annotation; ISS sequence or structural similarity

Genes annotated directly (4):
- ABHD12 (abhydrolase domain containing 12): involved in, IBA; IEA; ISS
- MGLL (monoglyceride lipase): involved in, IEA
- A0A8V0WZV8: involved in, IEA
- ABHD12B (abhydrolase domain containing 12B): involved in, IBA
